Organism: Homo sapiens
Source: Enrichr library Elsevier Pathway Collection
Set type: genes taking part in a curated pathway
Resource: http://www.transgene.ru/disease-pathways/

Genes (12):
KDR, MAP2K1, MAP2K2, MAPK1, MAPK3, NOS3, PLCG1, PTGIS, RAF1, SP1, SRC, VEGFA

Set: VEGFA High Expression Level in Pulmonary Emphysema
